Organism: Homo sapiens
Source: Human Phenotype Ontology gene annotations

Genes with this phenotype in their diseases (22):
- MT-TL1 (mitochondrially encoded tRNA leucine 1 (UUA/G)): Mitochondrial DNA-associated Leigh syndrome (ORPHA:255210, occasional)
- DNM2 (dynamin 2): Charcot-Marie-Tooth disease dominant intermediate B (OMIM:606482)
- MT-ATP6 (mitochondrially encoded ATP synthase 6): Mitochondrial DNA-associated Leigh syndrome (ORPHA:255210, occasional)
- PMP22 (peripheral myelin protein 22): hereditary neuropathy with liability to pressure palsies (OMIM:162500); Charcot-Marie-Tooth disease type 1A (OMIM:118220); Charcot-Marie-Tooth disease type 3 (OMIM:145900, 1/1); 1 more
- MT-ND4 (mitochondrially encoded NADH dehydrogenase 4): Mitochondrial DNA-associated Leigh syndrome (ORPHA:255210, occasional)
- NEFL (neurofilament light chain): Charcot-Marie-Tooth disease type 1F (OMIM:607734, 1/1)
- MT-ND5 (mitochondrially encoded NADH dehydrogenase 5): Mitochondrial DNA-associated Leigh syndrome (ORPHA:255210, occasional)
- MT-ND6 (mitochondrially encoded NADH dehydrogenase 6): Mitochondrial DNA-associated Leigh syndrome (ORPHA:255210, occasional)
- MT-ND2 (mitochondrially encoded NADH dehydrogenase 2): Mitochondrial DNA-associated Leigh syndrome (ORPHA:255210, occasional)
- NDRG1 (N-myc downstream regulated 1): Charcot-Marie-Tooth disease type 4D (OMIM:601455)
- EGR2 (early growth response 2): Charcot-Marie-Tooth disease type 3 (OMIM:145900, 1/1)
- MT-ND1 (mitochondrially encoded NADH dehydrogenase 1): Mitochondrial DNA-associated Leigh syndrome (ORPHA:255210, occasional)
- MT-TV (mitochondrially encoded tRNA valine): Mitochondrial DNA-associated Leigh syndrome (ORPHA:255210, occasional)
- MT-ND3 (mitochondrially encoded NADH dehydrogenase 3): Mitochondrial DNA-associated Leigh syndrome (ORPHA:255210, occasional)
- MT-TW (mitochondrially encoded tRNA tryptophan): Mitochondrial DNA-associated Leigh syndrome (ORPHA:255210, occasional)
- SBF2 (SET binding factor 2): Charcot-Marie-Tooth disease type 4B2 (OMIM:604563)
- PRX (periaxin): Charcot-Marie-Tooth disease type 3 (OMIM:145900, 1/1)
- GBF1 (golgi brefeldin A resistant guanine nucleotide exchange factor 1): Charcot-Marie-Tooth Disease, axonal, type 2GG (OMIM:606483)
- LITAF (lipopolysaccharide induced TNF factor): Charcot-Marie-Tooth disease type 1C (OMIM:601098)
- PRPS1 (phosphoribosyl pyrophosphate synthetase 1): Charcot-Marie-Tooth disease X-linked recessive 5 (OMIM:311070)
- MT-TK (mitochondrially encoded tRNA lysine): Mitochondrial DNA-associated Leigh syndrome (ORPHA:255210, occasional)
- MPZ (myelin protein zero): Charcot-Marie-Tooth disease type 3 (OMIM:145900, 1/1); Charcot-Marie-Tooth disease dominant intermediate D (OMIM:607791); Charcot-Marie-Tooth disease (OMIM:180800)

Phenotype: Segmental peripheral demyelination/remyelination
A segmental pattern of demyelination and regeneration (remyelination) affecting peripheral nerves.
Identifier: HP:0003481
Synonyms: Segmental demyelination/remyelination
Parent terms: is a Peripheral demyelination
